Organism: Homo sapiens
Source: GenCC gene-disease validity submissions

Genes (1):
- MYH7 (myosin heavy chain 7): supportive (autosomal dominant, Orphanet) PMID:21288719

Disease: congenital myopathy 7A, myosin storage, autosomal dominant
Identifier: MONDO:0008409
